# menaquinone biosynthetic process

Organism: Bos taurus
Source: Gene Ontology annotations
Aspect: biological process
Evidence codes: IBA biological aspect of ancestor; IEA electronic annotation

The chemical reactions and pathways resulting in the formation of any of the menaquinones. Structurally, menaquinones consist of a methylated naphthoquinone ring structure and side chains composed of a variable number of unsaturated isoprenoid residues. Menaquinones that have vitamin K activity and are known as vitamin K2.

Genes annotated directly (1):
- UBIAD1 (UbiA prenyltransferase domain containing 1): involved in, IBA; IEA

Identifier: GO:0009234
Synonyms: menaquinone anabolism; menaquinone biosynthesis; menaquinone formation; menaquinone synthesis; menatetrenone biosynthesis; menatetrenone biosynthetic process
Parent terms: is a menaquinone metabolic process; is a ketone biosynthetic process
